Organism: Homo sapiens
Source: Harmonizome dataset DGIdb Drug Targets 2026
Set type: drug
Association: protein-drug associations by data aggregation and curation
Measurement: association by data aggregation

Genes (9):
- CBX1 (chromobox 1)
- FEN1 (flap structure-specific endonuclease 1)
- POLI (DNA polymerase iota)
- POLK (DNA polymerase kappa)
- BAZ2B (bromodomain adjacent to zinc finger domain 2B)
- MAPT (microtubule associated protein tau)
- KDM4A (lysine demethylase 4A)
- VDR (vitamin D receptor)
- EHMT2 (euchromatic histone lysine methyltransferase 2)

Set: TYRPHOSTIN 51
Link: https://dgidb.org/results?searchType=drug&searchTerms=TYRPHOSTIN 51
